Organism: Mus musculus
Source: Gene Ontology annotations
Aspect: biological process
Evidence codes: IBA biological aspect of ancestor; IEA electronic annotation; IMP mutant phenotype; ISO sequence orthology; ISS sequence or structural similarity

Genes annotated directly (8):
- Dnajb12 (DnaJ heat shock protein family (Hsp40) member B12): involved in, ISS; IBA; ISO
- Atxn3 (ataxin 3): involved in, IMP PMID:21855799
- Hdac6 (histone deacetylase 6): acts upstream of or within, IMP PMID:17785525
- Ube2w (ubiquitin-conjugating enzyme E2W (putative)): involved in, IMP PMID:21855799
- Stub1 (STIP1 homology and U-Box containing protein 1): involved in, IMP PMID:21855799; IBA; IEA; ISO
- Dnajc18 (DnaJ heat shock protein family (Hsp40) member C18): involved in, IBA
- Dnajb14 (DnaJ heat shock protein family (Hsp40) member B14): involved in, IBA
- Sdf2l1 (stromal cell-derived factor 2-like 1): acts upstream of or within, ISO PMID:23444373

Genes annotated directly: involved in, IEA; ISO (4):
- Ufd1 (ubiquitin recognition factor in ER-associated degradation 1)
- Cav1 (caveolin 1, caveolae protein)
- Derl1 (Der1-like domain family, member 1)
- Vcp (valosin containing protein)

Further genes annotated to more specific terms (9):
- Akirin2 (akirin 2)
- Cul3 (cullin 3)
- Klhl15 (kelch-like 15)
- Ncoa3 (nuclear receptor coactivator 3)
- Rara (retinoic acid receptor, alpha)
- Rnf126 (ring finger protein 126)
- Rxra (retinoid X receptor alpha)
- Ubr4 (ubiquitin protein ligase E3 component n-recognin 4)
- Ubr5 (ubiquitin protein ligase E3 component n-recognin 5)

GO term: cellular response to misfolded protein
Any process that results in a change in state or activity of a cell (in terms of movement, secretion, enzyme production, gene expression, etc.) as a result of a misfolded protein stimulus.
Identifier: GO:0071218
Parent terms: is a cellular response to topologically incorrect protein; is a response to misfolded protein
Child terms with annotated genes: cytoplasm protein quality control by the ubiquitin-proteasome system (3); nuclear protein quality control by the ubiquitin-proteasome system (7)
